# host-mediated perturbation of viral process

Organism: Homo sapiens
Source: Gene Ontology annotations
Aspect: biological process
Evidence codes: IDA direct assay; IMP mutant phenotype

A process in which a host organism alters or subverts a biological process being mediated by a virus with which it is infected.

Genes annotated directly (8):
- EEA1 (early endosome antigen 1): involved in, IMP in interaction with taxon 31649 PMID:19376974
- PI4KA (phosphatidylinositol 4-kinase alpha): involved in, IMP PMID:19376974
- PIK3C2G (phosphatidylinositol-4-phosphate 3-kinase catalytic subunit type 2 gamma): involved in, IMP in interaction with taxon 31649 PMID:19376974
- RAB29 (RAB29, member RAS oncogene family): involved in, IMP in interaction with taxon 31649 PMID:19376974
- CDC42 (cell division cycle 42): involved in, IMP in interaction with taxon 31649 PMID:19376974
- FASN (fatty acid synthase): involved in, IDA in interaction with taxon 2697049 PMID:34320401
- RAB5A (RAB5A, member RAS oncogene family): involved in, IMP in interaction with taxon 31649 PMID:19376974
- ROCK2 (Rho associated coiled-coil containing protein kinase 2): involved in, IMP in interaction with taxon 31649 PMID:19376974

Further genes annotated to more specific terms (70):
- APCS (amyloid P component, serum)
- APOBEC3H (apolipoprotein B mRNA editing enzyme catalytic subunit 3H)
- APOE (apolipoprotein E)
- BRD4 (bromodomain containing 4)
- CAV2 (caveolin 2)
- CCL3 (C-C motif chemokine ligand 3)
- CCL4 (C-C motif chemokine ligand 4)
- CCL5 (C-C motif chemokine ligand 5)
- CCL8 (C-C motif chemokine ligand 8)
- CCNK (cyclin K)
- CCNT1 (cyclin T1)
- CDK9 (cyclin dependent kinase 9)
- CFL1 (cofilin 1)
- CHD1 (chromodomain helicase DNA binding protein 1)
- CSF1R (colony stimulating factor 1 receptor)
- CTDP1 (CTD phosphatase 1)
- DDX56 (DEAD-box helicase 56)
- EEF1A1 (eukaryotic translation elongation factor 1 alpha 1)
- EIF2AK4 (eukaryotic translation initiation factor 2 alpha kinase 4)
- EP300 (EP300 lysine acetyltransferase)
- FBXL2 (F-box and leucine rich repeat protein 2)
- FMR1 (fragile X messenger ribonucleoprotein 1)
- HDAC1 (histone deacetylase 1)
- HMGA2 (high mobility group AT-hook 2)
- HPN (hepsin)
- IFI27 (interferon alpha inducible protein 27)
- IGF2R (insulin like growth factor 2 receptor)
- INPP5K (inositol polyphosphate-5-phosphatase K)
- JUN (Jun proto-oncogene, AP-1 transcription factor subunit)
- LEF1 (lymphoid enhancer binding factor 1)
- LTF (lactotransferrin)
- MIR221 (microRNA 221)
- MIR222 (microRNA 222)
- NUCKS1 (nuclear casein kinase and cyclin dependent kinase substrate 1)
- PAIP1 (poly(A) binding protein interacting protein 1)
- PC (pyruvate carboxylase)
- PHB1 (prohibitin 1)
- PIK3C3 (phosphatidylinositol 3-kinase catalytic subunit type 3)
- POU2F3 (POU class 2 homeobox 3)
- PPIB (peptidylprolyl isomerase B)
- PPP1R15A (protein phosphatase 1 regulatory subunit 15A)
- PRKN (parkin RBR E3 ubiquitin protein ligase)
- PSMC3 (proteasome 26S subunit, ATPase 3)
- PTX3 (pentraxin 3)
- REST (RE1 silencing transcription factor)
- RRP1B (ribosomal RNA processing 1B)
- SMARCA4 (SWI/SNF related BAF chromatin remodeling complex subunit ATPase 4)
- SMARCB1 (SWI/SNF related BAF chromatin remodeling complex subunit B1)
- SMC5 (structural maintenance of chromosomes 5)
- SMC6 (structural maintenance of chromosomes 6)
- SNW1 (SNW domain containing 1)
- SP1 (Sp1 transcription factor)
- STOM (stomatin)
- TAF11 (TATA-box binding protein associated factor 11)
- TARDBP (TAR DNA binding protein)
- TBC1D20 (TBC1 domain family member 20)
- TFAP4 (transcription factor AP-4)
- TMEM41B (transmembrane protein 41B)
- VAPA (VAMP associated protein A)
- VAPB (VAMP associated protein B and C)
- YTHDC2 (YTH N6-methyladenosine RNA binding protein C2)
- ZBED1 (zinc finger BED-type containing 1)
- ZC3H12A (zinc finger CCCH-type containing 12A)
- ZDHHC20 (zDHHC palmitoyltransferase 20)
- ZDHHC8 (zDHHC palmitoyltransferase 8)
- ZDHHC9 (zDHHC palmitoyltransferase 9)
- ZFYVE1 (zinc finger FYVE-type containing 1)
- ZNF502 (zinc finger protein 502)
- ZNF639 (zinc finger protein 639)
- ZNRD2 (zinc ribbon domain containing 2)

Identifier: GO:0044788
Synonyms: modulation by host of viral process
Parent terms: is a host-mediated perturbation of symbiont process
Child terms with annotated genes: host-mediated perturbation of viral transcription (28); host-mediated suppression of viral proces (16); host-mediated activation of viral process (37); host-mediated perturbation of viral genome replication (11); host-mediated suppression of viral genome replication (16); host-mediated perturbation of viral RNA genome replication (6); modulation by host of viral glycoprotein metabolic process (2)
